L-tyrosine transmembrane import into vacuole
Aspergillus nidulans FGSC A4, Gene Ontology annotations

The directed movement of L-tyrosine into the vacuole across the vacuolar membrane.

Identifier: GO:0090514
Parent terms: is a tyrosine transport; is a amino acid transmembrane import into vacuole; is a L-alpha-amino acid transmembrane transport
Aspect: biological process
Evidence codes: IEA electronic annotation

Genes annotated directly (1):
- ANIA_10338 (putative amino acid transporter): involved in, IEA
